Organism: Homo sapiens
Source: miEAA, miRTarBase mature

microRNAs (2):
- hsa-let-7a-5p
- hsa-let-7e-5p

microRNA set: COX14
